Organism: Mus musculus
Source: miEAA, GO Annotations indirect mature

microRNAs (12):
- mmu-miR-221-3p
- mmu-miR-15a-5p
- mmu-miR-26a-5p
- mmu-miR-362-5p
- mmu-miR-17-5p
- mmu-miR-210-5p
- mmu-miR-149-5p
- mmu-miR-122-5p
- mmu-miR-324-3p
- mmu-miR-124-3p
- mmu-miR-694
- mmu-miR-301b-3p

microRNA set: negative regulation of mitochondrial fusion (GO:0010637)
